Organism: Homo sapiens
Source: miEAA, NPInter mature

microRNAs (7):
hsa-miR-151a-3p, hsa-miR-488-3p, hsa-miR-374b-3p, hsa-miR-181b-3p, hsa-miR-340-5p, hsa-miR-410-3p, hsa-miR-4262

microRNA set: DRAM1
